Organism: Homo sapiens
Source: LncTarD

Negatively regulated targets (1):
- TRPM2-AS (TRPM2 antisense RNA): Breast cancer, sponge, cell proliferation(+);apoptosis process(-); PMID 30810442

Regulator (lncRNA or gene): miR-140-3p
